Hyperalgesia
Mus musculus, miEAA, MNDR precursor

microRNAs (42):
- mmu-mir-222
- mmu-let-7b
- mmu-mir-125a
- mmu-mir-146a
- mmu-mir-582
- mmu-mir-27a
- mmu-mir-155
- mmu-mir-677
- mmu-mir-25
- mmu-let-7c-2
- mmu-mir-150
- mmu-mir-539
- mmu-mir-187
- mmu-mir-342
- mmu-mir-107
- mmu-mir-30e
- mmu-mir-212
- mmu-mir-34c
- mmu-mir-448
- mmu-mir-151
- mmu-mir-30b
- mmu-mir-31
- mmu-mir-495
- mmu-mir-185
- mmu-mir-668
- mmu-mir-210
- mmu-let-7d
- mmu-mir-139
- mmu-mir-449a
- mmu-let-7e
- mmu-mir-29a
- mmu-mir-26b
- mmu-mir-335
- mmu-mir-488
- mmu-mir-188
- mmu-mir-132
- mmu-mir-223
- mmu-mir-98
- mmu-mir-186
- mmu-mir-204
- mmu-mir-369
- mmu-mir-382
